Phenotype: anterior wing margin
Species: Drosophila melanogaster
Database: FlyBase phenotype annotations (phenotypic class, or the anatomical structure affected)
Description: Anterior part of the wing margin.
Identifier: FBbt:00027000
Parent terms: is a section of wing margin
Child terms with annotated genes: wing margin bristle (95); tegula (3)

Genes whose perturbation gives this phenotype (6):
- Bx (Beadex): Bx<1> PMID:19944676
- sens (senseless): sens<Ly-1> PMID:19944676
- Sulf1 (Sulfated): Sulf1<ΔP1> PMID:21806980; Sulf1<ΔP1> PMID:20637191; Sulf1<ΔP2> PMID:20637191
- Poxn (Pox neuro): Poxn<70> PMID:31112532
- Pkn (Protein kinase N): Pkn<k11209> PMID:24531729; Pkn<rG232> PMID:24531729; Pkn<k06808> PMID:24531729
- mir-9a (mir-9a stem loop): mir-9a<E39> PMID:19944676; mir-9a<J22> PMID:19944676

Further genes annotated to more specific terms (93):
- ab (abrupt)
- ac (achaete)
- Arf6 (ADP ribosylation factor 6)
- arr (arrow)
- ash2 (absent, small, or homeotic discs 2)
- Axn (Axin)
- boca (boca)
- borr (borealin-related)
- br (broad)
- Bre1 (Bre1)
- capt (capulet)
- ci (cubitus interruptus)
- cp (clipped)
- ct (cut)
- cype (cyclope)
- dally (division abnormally delayed)
- Dcr-1 (Dicer-1)
- Delta (delta)
- dgo (diego)
- Dll (Distal-less)
- dlp (dally-like)
- dpp (decapentaplegic)
- Dr (Drop)
- ds (dachsous)
- dsh (dishevelled)
- dve (defective proventriculus)
- Fkbp14 (FK506-binding protein 14)
- frc (fringe connection)
- fy (fuzzy)
- fz (frizzled)
- fz2 (frizzled 2)
- Galphao (G protein alpha subunit o)
- gbb (glass bottom boat)
- gig (gigas)
- Gp150 (Gp150)
- grh (grainy head)
- hh (hedgehog)
- hry (hairy)
- hth (homothorax)
- Irk2 (Inwardly rectifying potassium channel 2)
- jagn (jagunal)
- jing (jing)
- jumu (jumeau)
- ken (ken and barbie)
- klu (klumpfuss)
- kn (knot)
- l(2)gl (lethal (2) giant larvae)
- lgs (legless)
- lilli (lilliputian)
- lqf (liquid facets)
- meru (meru)
- N (Notch)
- Nct (Nicastrin)
- neur (neuralized)
- Notum (notum)
- nub (nubbin)
- Orc4 (Origin recognition complex subunit 4)
- Orct2 (Organic cation transporter 2)
- osa (osa)
- pan (pangolin)
- PDZ-GEF (PDZ domain-containing guanine nucleotide exchange factor)
- peg (pegasus)
- ph-d (polyhomeotic distal)
- ppan (peter pan)
- ppo
- Psn (Presenilin)
- ptc (patched)
- Pten (Phosphatase and tensin homolog)
- pygo (pygopus)
- r (rudimentary)
- saw (sawtooth)
- sfl (sulfateless)
- sgg (shaggy)
- sgl (sugarless)
- sina (seven in absentia)
- slmb (supernumerary limbs)
- sona (sol narae)
- sotv (sister of tout-velu)
- spen (split ends)
- Ssdp (Sequence-specific single-stranded DNA-binding protein)
- TBPH (TAR DNA-binding protein-43 homolog)
- Tsc1 (Tsc1)
- ttv (tout-velu)
- tup (tailup)
- Ubx (Ultrabithorax)
- ultA (ultrahair A)
- Vha100-4 (Vacuolar H[+] ATPase 100kD subunit 4)
- Vha44 (Vacuolar H[+] ATPase 44kD subunit)
- Vno (Vein off)
- wg (wingless)
- wls (wntless)
- Wnk (Wnk kinase)
- Wnt6 (Wnt oncogene analog 6)
